Organism: Mus musculus
Source: miEAA, miRTarBase mature

microRNAs (1):
mmu-miR-181a-5p

microRNA set: Tox
